Phenotype: Papillary thyroid carcinoma
Species: Homo sapiens
Database: Human Phenotype Ontology gene annotations
Description: The presence of a papillary adenocarcinoma of the thyroid gland.
Identifier: HP:0002895
Synonyms: Papillary carcinoma of thyroid; Thyroid papillary carcinoma
Parent terms: is a Thyroid carcinoma

Genes with this phenotype in their diseases (24):
- FOXE1 (forkhead box E1): Thyroid Cancer, Nonmedullary, 4 (OMIM:616534, 3/4); Familial papillary or follicular thyroid carcinoma (ORPHA:319487, occasional)
- DPF2 (double PHD fingers 2): Coffin-Siris syndrome (ORPHA:1465, very rare)
- SEC23B (SEC23 homolog B, COPII component): Cowden syndrome 7 (OMIM:616858, 6/7)
- SMARCA4 (SWI/SNF related BAF chromatin remodeling complex subunit ATPase 4): Coffin-Siris syndrome (ORPHA:1465, very rare)
- NRAS (NRAS proto-oncogene, GTPase): thyroid cancer, nonmedullary, 2 (OMIM:188470)
- APC (APC regulator of Wnt signaling pathway): Attenuated familial adenomatous polyposis (ORPHA:220460, very rare); familial adenomatous polyposis 1 (OMIM:175100, 6%); Familial adenomatous polyposis (ORPHA:733, occasional)
- DICER1 (dicer 1, ribonuclease III): Multinodular Goiter 1 (OMIM:138800)
- HRAS (HRas proto-oncogene, GTPase): thyroid cancer, nonmedullary, 2 (OMIM:188470)
- PRKAR1A (protein kinase cAMP-dependent type I regulatory subunit alpha): Carney complex (ORPHA:1359, very rare)
- SMARCC2 (SWI/SNF related BAF chromatin remodeling complex subunit C2): Coffin-Siris syndrome (ORPHA:1465, very rare)
- SMARCE1 (SWI/SNF related BAF chromatin remodeling complex subunit E1): Coffin-Siris syndrome (ORPHA:1465, very rare)
- ARID2 (AT-rich interaction domain 2): Coffin-Siris syndrome (ORPHA:1465, very rare)
- SMARCD1 (SWI/SNF related BAF chromatin remodeling complex subunit D1): Coffin-Siris syndrome (ORPHA:1465, very rare)
- JAG1 (jagged canonical Notch ligand 1): Alagille syndrome due to a JAG1 point mutation (OMIM:118450)
- PDE11A (phosphodiesterase 11A): Carney complex (ORPHA:1359, very rare)
- SMARCB1 (SWI/SNF related BAF chromatin remodeling complex subunit B1): Coffin-Siris syndrome (ORPHA:1465, very rare)
- ARID1B (AT-rich interaction domain 1B): Coffin-Siris syndrome (ORPHA:1465, very rare)
- HABP2 (hyaluronan binding protein 2): Familial papillary or follicular thyroid carcinoma (ORPHA:319487, occasional)
- SOX4 (SRY-box transcription factor 4): Coffin-Siris syndrome (ORPHA:1465, very rare)
- MINPP1 (multiple inositol-polyphosphate phosphatase 1): thyroid cancer, nonmedullary, 2 (OMIM:188470); Familial papillary or follicular thyroid carcinoma (ORPHA:319487, occasional)
- SOX11 (SRY-box transcription factor 11): Coffin-Siris syndrome (ORPHA:1465, very rare)
- SRGAP1 (SLIT-ROBO Rho GTPase activating protein 1): thyroid cancer, nonmedullary, 2 (OMIM:188470)
- NKX2-1 (NK2 homeobox 1): Thyroid Carcinoma, Nonmedullary 1 (OMIM:188550)
- ARID1A (AT-rich interaction domain 1A): Coffin-Siris syndrome (ORPHA:1465, very rare)
